GO term: inositol-1,4,5,6-tetrakisphosphate 3-kinase activity
Species: Candida albicans SC5314
Database: Gene Ontology annotations
Description: Catalysis of the reaction: 1D-myo-inositol 1,4,5,6-tetrakisphosphate + ATP = 1D-myo-inositol 1,3,4,5,6-pentakisphosphate + ADP + H+.
Identifier: GO:0000824
Synonyms: inositol 1,4,5,6-tetrakisphosphate 3-kinase activity
Parent terms: is a inositol tetrakisphosphate kinase activity
Aspect: molecular function
Evidence codes: IBA biological aspect of ancestor

Genes annotated directly (2):
- IPK2 (inositol polyphosphate multikinase): enables, IBA
- KCS1 (inositol polyphosphate kinase): enables, IBA
